Organism: Homo sapiens
Source: Enrichr library lncHUB lncRNA Co-Expression
Set type: genes whose expression correlates most with the named gene across public RNA-seq samples
Resource: https://amp.pharm.mssm.edu/lnchub/

Genes (100):
- ADAMTSL4 (ADAMTS like 4)
- ATXN7L2 (ataxin 7 like 2)
- B3GNT9 (UDP-GlcNAc:betaGal beta-1,3-N-acetylglucosaminyltransferase 9)
- BAG1 (BAG cochaperone 1)
- BBIP1 (BBSome interacting protein 1)
- C20orf141 (chromosome 20 open reading frame 141)
- CABP7 (calcium binding protein 7)
- CD300LD (CD300 molecule like family member d)
- CDRT4 (CMT1A duplicated region transcript 4)
- CFAP70 (cilia and flagella associated protein 70)
- CGA (glycoprotein hormones, alpha polypeptide)
- CHAT (choline O-acetyltransferase)
- CREM (cAMP responsive element modulator)
- CRYAA (crystallin alpha A)
- CT83 (cancer/testis antigen 83)
- DALRD3 (DALR anticodon binding domain containing 3)
- DPY19L2 (dpy-19 like 2)
- EPGN (epithelial mitogen)
- EPOR (erythropoietin receptor)
- FAM131C (family with sequence similarity 131 member C)
- FAM133A (family with sequence similarity 133 member A)
- FBXL9P (F-box and leucine rich repeat protein 9, pseudogene)
- FIMP1 (fertilization-influencing membrane protein 1)
- FKBP2 (FKBP prolyl isomerase 2)
- GALNT2 (polypeptide N-acetylgalactosaminyltransferase 2)
- GIPR (gastric inhibitory polypeptide receptor)
- HMGN3 (high mobility group nucleosomal binding domain 3)
- HSF4 (heat shock transcription factor 4)
- IL18BP (interleukin 18 binding protein)
- INO80B-WBP1 (INO80B-WBP1 readthrough (NMD candidate))
- KRTCAP2 (keratinocyte associated protein 2)
- LINGO4 (leucine rich repeat and Ig domain containing 4)
- LOC102724652 (crystallin alpha A2)
- MAFK (MAF bZIP transcription factor K)
- MAP3K12 (mitogen-activated protein kinase kinase kinase 12)
- MARCOL (MARCO like)
- MOCOS (molybdenum cofactor sulfurase)
- MTERF2 (mitochondrial transcription termination factor 2)
- NCCRP1 (NCCRP1, F-box associated domain containing)
- NEIL1 (nei like DNA glycosylase 1)
- NLRP5 (NLR family pyrin domain containing 5)
- NME7 (NME/NM23 family member 7)
- NMRK1 (nicotinamide riboside kinase 1)
- NPIPA2 (nuclear pore complex interacting protein family member A2)
- NPIPA3 (nuclear pore complex interacting protein family member A3)
- NPIPA5 (nuclear pore complex interacting protein family member A5)
- NPIPA7 (nuclear pore complex interacting protein family member A7)
- NPIPA8 (nuclear pore complex interacting protein family member A8)
- NPIPA9 (nuclear pore complex interacting protein family member A9)
- NR2E1 (nuclear receptor subfamily 2 group E member 1)
- OBSL1 (obscurin like cytoskeletal adaptor 1)
- OFD1 (OFD1 centriole and centriolar satellite protein)
- OR51B4 (olfactory receptor family 51 subfamily B member 4)
- OR51B5 (olfactory receptor family 51 subfamily B member 5)
- P4HTM (prolyl 4-hydroxylase, transmembrane)
- PCSK1N (proprotein convertase subtilisin/kexin type 1 inhibitor)
- PDZD7 (PDZ domain containing 7)
- PFDN5 (prefoldin subunit 5)
- PHF1 (PHD finger protein 1)
- PNKP (polynucleotide kinase 3'-phosphatase)
- POLI (DNA polymerase iota)
- PTS (6-pyruvoyltetrahydropterin synthase)
- RGS2 (regulator of G protein signaling 2)
- RHBDD2 (rhomboid domain containing 2)
- RORC (RAR related orphan receptor C)
- RTBDN (retbindin)
- S100A9 (S100 calcium binding protein A9)
- S100P (S100 calcium binding protein P)
- SERGEF (secretion regulating guanine nucleotide exchange factor)
- SIK1 (salt inducible kinase 1)
- SLC6A14 (solute carrier family 6 member 14)
- SNTG2 (syntrophin gamma 2)
- SP6 (Sp6 transcription factor)
- SPANXB1 (SPANX family member B1)
- SPINK6 (serine peptidase inhibitor Kazal type 6)
- SYT5 (synaptotagmin 5)
- TDRKH (tudor and KH domain containing)
- TEX13C (TEX13 family member C)
- TLCD3B (TLC domain containing 3B)
- TLE5 (TLE family member 5, transcriptional modulator)
- TM2D3 (TM2 domain containing 3)
- TMEM145 (transmembrane protein 145)
- TMEM225B (transmembrane protein 225B)
- TMEM239 (transmembrane protein 239)
- TRAPPC12 (trafficking protein particle complex subunit 12)
- TSPYL6 (TSPY like 6)
- TVP23A (trans-golgi network vesicle protein 23 homolog A)
- UBE2Q2 (ubiquitin conjugating enzyme E2 Q2)
- WBP1 (WW domain binding protein 1)
- WDR19 (WD repeat domain 19)
- WWOX (WW domain containing oxidoreductase)
- XG (Xg glycoprotein (Xg blood group))
- ZNF10 (zinc finger protein 10)
- ZNF140 (zinc finger protein 140)
- ZNF331 (zinc finger protein 331)
- ZNF540 (zinc finger protein 540)
- ZNF547 (zinc finger protein 547)
- ZNF83 (zinc finger protein 83)
- ZRSR2 (zinc finger CCCH-type, RNA binding motif and serine/arginine rich 2)
- ZSCAN9 (zinc finger and SCAN domain containing 9)

Gene list: LINC01939
